# uterus

Organism: Mus musculus
Source: Enrichr library Mouse Gene Atlas
Set type: genes expressed above or below average in a tissue or tissue sample
Resource: http://biogps.org/downloads/

Genes (141):
- Ror2 (receptor tyrosine kinase-like orphan receptor 2)
- Dlx5 (distal-less homeobox 5)
- Plet1 (placenta expressed transcript 1)
- 9430087B13Rik (RIKEN cDNA 9430087B13 gene)
- Lama5 (laminin, alpha 5)
- Pcdhb9 (protocadherin beta 9)
- Zfta (zinc finger translocation associated)
- Ggt5 (gamma-glutamyltransferase 5)
- Tnrc18 (trinucleotide repeat containing 18)
- Fbxl7 (F-box and leucine-rich repeat protein 7)
- Col6a3 (collagen, type VI, alpha 3)
- Map2k7 (mitogen-activated protein kinase kinase 7)
- Ltf (lactotransferrin)
- Emx2os (Emx2 opposite strand/antisense transcript, non-protein coding)
- Nr2f2 (nuclear receptor subfamily 2, group F, member 2)
- Wdr4 (WD repeat domain 4)
- Enpp3 (ectonucleotide pyrophosphatase/phosphodiesterase 3)
- Ebf4 (early B cell factor 4)
- Aldh1a2 (aldehyde dehydrogenase family 1, subfamily A2)
- Smoc2 (SPARC related modular calcium binding 2)
- Krt16 (keratin 16)
- Papln (papilin, proteoglycan-like sulfated glycoprotein)
- Ccl11 (C-C motif chemokine ligand 11)
- Irag1 (inositol 1,4,5-triphosphate receptor associated 1)
- Sema5a (sema domain, seven thrombospondin repeats (type 1 and type 1-like), transmembrane domain (TM) and short cytoplasmic domain, (semaphorin) 5A)
- Muc1 (mucin 1, transmembrane)
- Hoxb3 (homeobox B3)
- Tgfb1i1 (transforming growth factor beta 1 induced transcript 1)
- Aebp1 (AE binding protein 1)
- Paox (polyamine oxidase (exo-N4-amino))
- Gabrp (gamma-aminobutyric acid type A receptor subunit pi)
- Aplnr (apelin receptor)
- Eya2 (EYA transcriptional coactivator and phosphatase 2)
- Ptch1 (patched 1)
- Nbl1 (NBL1, DAN family BMP antagonist)
- Alox15 (arachidonate 15-lipoxygenase)
- Palld (palladin, cytoskeletal associated protein)
- Col6a2 (collagen, type VI, alpha 2)
- Sec23b (SEC23 homolog B, COPII coat complex component)
- Hoxd9 (homeobox D9)
- Ms4a4d (membrane-spanning 4-domains, subfamily A, member 4D)
- Hoxd3os1 (homeobox D3, opposite strand 1)
- Stx18 (syntaxin 18)
- LOC100504698
- 4833419O12Rik (RIKEN cDNA 4833419O12 gene)
- Sox4 (SRY (sex determining region Y)-box 4)
- Col6a1 (collagen, type VI, alpha 1)
- Sox17 (SRY (sex determining region Y)-box 17)
- Bcl9 (B cell CLL/lymphoma 9)
- Aspg (asparaginase)
- C3 (complement component 3)
- Bcat1 (branched chain aminotransferase 1, cytosolic)
- LOC624295
- Rad51b (RAD51 paralog B)
- BC037703
- Hoxd11 (homeobox D11)
- 9530006C21Rik (RIKEN cDNA 9530006C21 gene)
- Gm1965 (predicted gene 1965)
- Slc39a4 (solute carrier family 39 (zinc transporter), member 4)
- Myl6 (myosin, light polypeptide 6, alkali, smooth muscle and non-muscle)
- Pamr1 (peptidase domain containing associated with muscle regeneration 1)
- Adamts7 (ADAM metallopeptidase with thrombospondin type 1 motif 7)
- Hhipl1 (hedgehog interacting protein-like 1)
- Wt1 (WT1 transcription factor)
- Armc10 (armadillo repeat containing 10)
- Ephb2 (Eph receptor B2)
- Chrdl2 (chordin-like 2)
- Plat (plasminogen activator, tissue)
- Mical3 (microtubule associated monooxygenase, calponin and LIM domain containing 3)
- Pdlim4 (PDZ and LIM domain 4)
- AI605517 (expressed sequence AI605517)
- Col6a4 (collagen, type VI, alpha 4)
- Prap1 (proline-rich acidic protein 1)
- Thbs3 (thrombospondin 3)
- 9530010C24Rik (RIKEN cDNA 9530010C24 gene)
- B130024G19Rik (RIKEN cDNA B130024G19 gene)
- Nkd2 (naked cuticle 2)
- Synpo2 (synaptopodin 2)
- Antxr1 (anthrax toxin receptor 1)
- Acta2 (actin alpha 2, smooth muscle, aorta)
- Fut4-ps1 (fucosyltransferase 4, pseudogene 1)
- Lbp (lipopolysaccharide binding protein)
- Gm14964 (predicted gene 14964)
- Vtcn1 (V-set domain containing T cell activation inhibitor 1)
- Zfp503 (zinc finger protein 503)
- Dio2 (deiodinase, iodothyronine, type II)
- Emx2 (empty spiracles homeobox 2)
- Esr1 (estrogen receptor 1 (alpha))
- A330001L22Rik (RIKEN cDNA A330001L22 gene)
- Rarres2 (retinoic acid receptor responder (tazarotene induced) 2)
- Sprr2f (small proline-rich protein 2F)
- Padi1 (peptidyl arginine deiminase, type I)
- Vwa2 (von Willebrand factor A domain containing 2)
- Rev3l (REV3 like, DNA directed polymerase zeta catalytic subunit)
- Pla1a (phospholipase A1 member A)
- Airn (antisense Igf2r RNA)
- Dpt (dermatopontin)
- Fads2b (fatty acid desaturase 2B)
- Lcn2 (lipocalin 2)
- Hoxa11 (homeobox A11)
- Mmp11 (matrix metallopeptidase 11)
- Hoxd10 (homeobox D10)
- Slc25a48 (solute carrier family 25, member 48)
- Galnt15 (polypeptide N-acetylgalactosaminyltransferase 15)
- Pgr (progesterone receptor)
- Prom1 (prominin 1)
- Dchs1 (dachsous cadherin related 1)
- AU042950 (expressed sequence AU042950)
- Tgm2 (transglutaminase 2, C polypeptide)
- Plekhs1 (pleckstrin homology domain containing S1)
- Gli1 (GLI-Kruppel family member GLI1)
- Wnt5a (WNT family member 5A)
- Ramp3 (receptor (calcitonin) activity modifying protein 3)
- LOC100502594
- Hsd11b2 (hydroxysteroid 11-beta dehydrogenase 2)
- Rbpms (RNA binding protein gene with multiple splicing)
- Rgma (repulsive guidance molecule family member A)
- Ankrd39 (ankyrin repeat domain 39)
- D2Ertd282e (DNA segment, Chr 2, ERATO Doi 282, expressed)
- 4933439C10Rik (RIKEN cDNA 4933439C10 gene)
- Ssc5d (scavenger receptor cysteine rich family, 5 domains)
- Fxyd4 (FXYD domain-containing ion transport regulator 4)
- Hoxa10 (homeobox A10)
- Spon2 (spondin 2, extracellular matrix protein)
- Msx1 (msh homeobox 1)
- Ltbp4 (latent transforming growth factor beta binding protein 4)
- Tcf23 (transcription factor 23)
- Sprr2d (small proline-rich protein 2D)
- Matn2 (matrilin 2)
- E330013P04Rik (RIKEN cDNA E330013P04 gene)
- Maf (MAF bZIP transcription factor)
- Cxcl17 (C-X-C motif chemokine ligand 17)
- Rgl3 (ral guanine nucleotide dissociation stimulator-like 3)
- Rxfp1 (relaxin/insulin-like family peptide receptor 1)
- Rsph3a (radial spoke 3A homolog (Chlamydomonas))
- Osr2 (odd-skipped related 2)
- Igfbp6 (insulin-like growth factor binding protein 6)
- Krt85 (keratin 85)
- Ednra (endothelin receptor type A)
- Hoxa9 (homeobox A9)
- Tnxb (tenascin XB)
